S-adenosylmethionine metabolic process (GO:0046500)
Homo sapiens, miEAA, GO Annotations indirect mature

microRNAs (67):
- hsa-miR-498-5p
- hsa-miR-6715b-5p
- hsa-miR-5589-5p
- hsa-miR-6890-3p
- hsa-miR-6811-5p
- hsa-miR-526b-3p
- hsa-miR-302a-3p
- hsa-miR-20b-5p
- hsa-miR-1234-3p
- hsa-miR-520h
- hsa-miR-4258
- hsa-miR-302d-3p
- hsa-miR-512-3p
- hsa-miR-3665
- hsa-miR-7107-5p
- hsa-miR-4707-3p
- hsa-miR-520c-3p
- hsa-miR-4695-3p
- hsa-miR-520d-3p
- hsa-miR-3151-5p
- hsa-miR-3196
- hsa-miR-6816-5p
- hsa-miR-6829-3p
- hsa-miR-3934-5p
- hsa-miR-1915-3p
- hsa-miR-5089-5p
- hsa-miR-106b-5p
- hsa-miR-4438
- hsa-miR-6778-3p
- hsa-miR-619-5p
- hsa-miR-6506-5p
- hsa-miR-1304-3p
- hsa-miR-4772-3p
- hsa-miR-6736-3p
- hsa-miR-4269
- hsa-miR-4726-3p
- hsa-miR-3180-3p
- hsa-miR-3180
- hsa-miR-6836-3p
- hsa-miR-5001-3p
- hsa-miR-519d-3p
- hsa-miR-657
- hsa-miR-520g-3p
- hsa-miR-520b-3p
- hsa-miR-6504-3p
- hsa-miR-6511b-5p
- hsa-miR-6840-3p
- hsa-miR-302b-3p
- hsa-miR-7151-3p
- hsa-miR-6764-5p
- hsa-miR-17-5p
- hsa-miR-1296-3p
- hsa-miR-302c-3p
- hsa-miR-6791-3p
- hsa-miR-150-5p
- hsa-miR-106a-5p
- hsa-miR-520a-3p
- hsa-miR-93-5p
- hsa-miR-335-5p
- hsa-miR-4740-3p
- hsa-miR-302e
- hsa-miR-520e-3p
- hsa-miR-372-3p
- hsa-miR-4731-5p
- hsa-miR-20a-5p
- hsa-miR-373-3p
- hsa-miR-186-3p
